Disease: autoinflammatory syndrome with cytopenia, hyperzincemia, and hypercalprotectinemia
Species: Homo sapiens
Database: Rat Genome Database disease ontology annotations
Description: A vitamin metabolic disorder characterized by recurrent infections, hepatosplenomegaly, anemia (unresponsive to iron supplementation) and chronic systemic inflammation in the presence of high plasma concentrations of zinc and calprotectin that has material basis in heterozygous mutation in the PSTPIP1 gene on chromosome 15q24.
Identifier: DOID:0061185
Synonyms: AICZC; hyperzincemia with functional zinc depletion; HZHC syndrome
Parent terms: is a vitamin metabolic disorder; is a autosomal dominant disease; is a Hyperzincemia and Hypercalprotectinemia
Evidence codes: IAGP association of genotype and phenotype

Genes annotated directly (1):
- PSTPIP1 (proline-serine-threonine phosphatase interacting protein 1): IAGP from ClinVar; IAGP from OMIM; IAGP from ClinVar PMID:11971877; 3 more
